# SSH2

Organism: Homo sapiens
Source: Enrichr library Enrichr Submissions TF-Gene Coocurrence
Set type: genes that most often occur with a transcription factor in gene lists submitted by users
Resource: http://amp.pharm.mssm.edu/Enrichr

Genes (299):
ABCA1, ABHD2, ABLIM1, ACSL1, ACTB, ACTN1, ADAM19, ADD3, ADGRE5, AFF1, AHNAK, AKAP13, ANK3, ANKRD12, ANKRD44, ANTXR2, ARHGAP26, ARHGDIB, ARHGEF3, ARID1A, ARID1B, ARID5B, ARRDC3, ASAP1, ATF3,
ATF7IP, ATP2B4, ATXN1, AURKB, B2M, BACH2, BASP1, BAZ2B, BCL2, BCL6, BHLHE40, BMPR2, BRWD1, BTG1, BTG2, CBL, CBLB, CCND2, CD44, CDK6, CDKN1A, CEBPB, CELF2, CELSR1, CEMIP2,
CFLAR, CHD2, CHD6, CHD7, CHD9, CHST15, COLEC11, CPD, CPEB4, CREBBP, CTDSP2, CTSB, CTSC, CTSS, CXCR4, DDIT4, DDR2, DLC1, DOCK10, DOCK2, DOCK4, DOCK8, DOCK9, DPYSL2, DST,
DUSP1, DUSP6, EFNA2, EGR1, ELMO1, ETS1, ETS2, ETV6, FANCA, FCHSD2, FGD4, FKBP5, FLNB, FNDC3B, FOS, FOSL2, FOXN3, FOXO3, FOXP1, FRMD4A, FRYL, FYB1, FYN, GBP2, GLUL,
GPI, GSN, HECA, HHAT, HIPK2, HIPK3, HIVEP2, HOOK1, HOOK2, HOOK3, HSPA8, IFNGR1, IGF1R, IGF2R, IKZF1, IL6ST, IQGAP1, IQSEC1, IRF1, IRF2BP2, IRS2, ITGA6, ITGB2, ITM2C, ITPR2,
IVNS1ABP, JAK1, JARID2, JMJD1C, JUN, JUNB, KAT6A, KDM7A, KIF1B, KLF13, KLF2, KLF6, KLF7, KLF9, KLHL24, KMT2C, LAMC1, LAPTM5, LCOR, LCP1, LGMN, LPP, LRIG1, LRP1, LYN,
LYST, MACF1, MAP3K1, MAP3K5, MARCKS, MBNL1, MCL1, MED13L, MEF2A, MEF2C, MRTFA, MSN, MTSS1, MXD1, MYC, MYCBP2, MYH9, MYLIP, MYO10, MYO5A, NABP1, NAV1, NCOA2, NCOA3, NEDD4L,
NFAT5, NFIA, NFIB, NFKBIA, NFKBIZ, NIBAN1, NIPBL, NLRP6, NOTCH1, NOTCH2, NRIP1, NRP1, PAG1, PALLD, PDE4B, PDE4D, PDPK1, PELI1, PFKFB3, PHLDA1, PIGU, PIK3R1, PIP4K2A, PKN1, PLAC8,
PLXDC2, PLXNC1, POLR1G, PREX1, PRG2, PRKCB, PRKCSH, PRNP, PRRC2C, PSAP, PTEN, PTP4A3, PTPRC, PTPRE, PTPRJ, PXDN, RAB8B, RASA3, RASSF2, RERE, RGL1, RGS2, RHOB, RIPOR2, RNF213,
RORA, RREB1, RUNX1, S1PR1, SAMHD1, SAT1, SEMA4D, SERPINB8, SESN1, SGK1, SH3KBP1, SH3PXD2A, SIPA1L2, SLC2A3, SLC38A1, SLC38A2, SLC43A2, SLFN5, SMAD3, SMAP2, SMARCA2, SMG1, SMIM29, SORL1, SORT1,
SPTBN1, SRCAP, ST3GAL1, ST6GAL1, ST8SIA4, STAT1, STAT3, STK10, STK17B, SULF2, SVIL, SYNE1, SYNE2, TANC2, TCF4, TENT5A, TET2, TFRC, TGFBI, TGFBR2, TGFBR3, THBS1, TIMP2, TLE4, TNFAIP3,
TNFRSF1B, TNRC6B, TNS1, TNS3, TRAF3, TRIB1, TRIO, TSC22D3, TXNIP, UTRN, VCAN, VIM, VPS13C, WDFY3, WNK1, WSB1, ZBTB20, ZEB2, ZFHX3, ZFP36, ZFP36L1, ZFP36L2, ZMIZ1, ZSWIM6
